galanin receptor activity
Rattus norvegicus, Gene Ontology annotations

Combining with galanin to initiate a change in cell activity.

Identifier: GO:0004966
Parent terms: is a neuropeptide receptor activity
Aspect: molecular function
Evidence codes: IBA biological aspect of ancestor; IDA direct assay; IEA electronic annotation; IMP mutant phenotype; ISO sequence orthology; ISS sequence or structural similarity

Genes annotated directly (6):
- Cysltr1 (cysteinyl leukotriene receptor 1): enables, IBA
- Galr1 (galanin receptor 1): enables, IMP PMID:17143559; IDA PMID:8750821; IDA PMID:9305929; IDA PMID:9578554; 3 more
- Galr2 (galanin receptor 2): enables, IMP PMID:17143559; IDA PMID:9305929; IDA PMID:9427506; IDA PMID:9578554; 3 more
- Cysltr2 (cysteinyl leukotriene receptor 2): enables, IBA
- Galr3 (galanin receptor 3): enables, IDA PMID:9722565; IEA; IBA; ISO
- Gal (galanin and GMAP prepropeptide): enables, ISS; IEA; ISO
